response to sodium arsenite
Rattus norvegicus, Gene Ontology annotations

Any process that results in a change in state or activity of a cell or an organism (in terms of movement, secretion, enzyme production, gene expression, etc.) as a result of a sodium arsenite stimulus.

Identifier: GO:1903935
Parent terms: is a response to arsenic-containing substance; is a response to salt
Child terms with annotated genes: cellular response to sodium arsenite (6)
Aspect: biological process
Evidence codes: IDA direct assay; ISO sequence orthology

Genes annotated directly (4):
- Nefl (neurofilament light chain): involved in, IDA PMID:18674524
- Nfe2l2 (NFE2 like bZIP transcription factor 2): acts upstream of or within, ISO
- Nefh (neurofilament heavy chain): involved in, IDA PMID:18674524
- Ifng (interferon gamma): acts upstream of or within, ISO

Further genes annotated to more specific terms (6):
Hnrnpa1, Mapk13, Hsf1, Zc3h12a, Daxx, Atg7
